Organism: Mus musculus
Source: miEAA, miRTarBase mature

microRNAs (15):
- mmu-miR-124-3p
- mmu-miR-1950
- mmu-miR-216a-5p
- mmu-miR-216b-5p
- mmu-miR-298-5p
- mmu-miR-345-3p
- mmu-miR-466f-3p
- mmu-miR-466q
- mmu-miR-467f
- mmu-miR-495-3p
- mmu-miR-669c-3p
- mmu-miR-672-3p
- mmu-miR-709
- mmu-miR-7212-3p
- mmu-miR-8118

microRNA set: Adat1
